Organism: Xenopus tropicalis
Source: Gene Ontology annotations
Aspect: biological process
Evidence codes: IBA biological aspect of ancestor

Genes annotated directly (1):
- eda (ectodysplasin A): involved in, IBA

Further genes annotated to more specific terms (7):
ambn amelx fam20a fam20a.2 fam20c LOC100494742 mmp20

GO term: odontogenesis
The process whose specific outcome is the progression of a tooth or teeth over time, from formation to the mature structure(s). A tooth is any hard bony, calcareous, or chitinous organ found in the mouth or pharynx of an animal and used in procuring or masticating food.
Identifier: GO:0042476
Synonyms: odontogeny; odontosis; tooth morphogenesis
Parent terms: is a animal organ morphogenesis
Child terms with annotated genes: tooth mineralization (5); odontogenesis of dentin-containing tooth (8)
